Organism: Homo sapiens
Source: Enrichr library Rare Diseases GeneRIF Gene Lists
Set type: genes associated with a disease
Resource: https://www.ncbi.nlm.nih.gov/gene/about-generif

Genes (11):
COL4A1, EMX2, F5, HESX1, LHX2, MTHFR, PAFAH1B1, SIX3, SOX2, TUBB2B, WDR62

Gene list: Schizencephaly
